Gene set: A431
Species: Homo sapiens
Database: Harmonizome dataset COSMIC Cell Line Gene Mutation Profiles
Description: Human epidermoid carcinoma established from the solid tumor of an 85-year-old woman; cells were reported to have large numbers of EGF binding sites; cell line was used as indicator cell line for anti-TGF binding. (BRENDA Tissue and Enzyme Source Ontology, BTO_0000017)
Set type: cell line
Association: gene-cell line associations by mutation of gene in cell line
Measurement: gene mutation by data aggregation

Genes (657):
AADAC, AADACL2, ABCA1, ABCA3, ABCB9, ABCD4, ABCF1, ACACB, ACOT1, ACOT2, ACTL6A, ACTN1, ADAM33, ADAMTS20, ADAMTSL2, ADCY7, ADGRG4, ADORA2A-AS1, AGL, AGT, AGTPBP1, AHNAK, AK5, ALG13, ALK,
AMD1, AMIGO3, AMOTL1, AMOTL2, ANK3, ANKLE1, ANKRD17, ANKRD18B, ANKRD24, ANKRD40, AP2M1, AP3B1, APOH, ARHGAP4, ARHGAP40, ARHGAP9, ARRDC1, ASAP2, ASB10, ASB4, ASXL1, ATAD5, ATF7IP2, ATG2A, ATP13A2,
ATP2B3, ATPAF1, ATXN7L1, AXL, B4GALNT3, BBC3, BBS10, BCL11B, BCL9, BDP1, BEND2, BEST2, BMP3, BPTF, BTBD7, BTK, C1R, CACNA1S, CACNB2, CALHM4, CALM2, CALR3, CAMK2A, CAMSAP2, CAPN8,
CARD6, CASD1, CASP8, CCAR1, CCDC14, CCDC40, CCNL2, CCSER2, CDAN1, CDC27, CDH17, CDH6, CDH7, CDK11A, CDK11B, CDKAL1, CDS2, CEACAM16, CEL, CELSR2, CENPI, CEP170B, CEP83, CES5A, CFAP43,
CFAP44, CFTR, CHD7, CHKB, CHL1, CHRNA9, CHRNB3, CLCA2, CLEC4M, CLSTN1, CMYA5, CNGA4, CNOT1, CNTLN, COL11A1, COL13A1, COL21A1, COL24A1, COL6A3, COPA, COQ3, CPSF7, CTCFL, CTNNAL1, CUL7,
CYP17A1, CYP26A1, CYP2A13, CYP2A6, CYP39A1, CYP4A22, DAAM1, DAB2IP, DCAF12L1, DCHS2, DCTN1, DDIT3, DDN, DDX11, DDX39A, DDX51, DEPDC1B, DHX30, DIP2A, DMXL2, DNAH11, DNAI3, DNAJC10, DNMT3B, DOC2A,
DOK5, DPP10, DSC3, DTNA, DYNC2H1, DYTN, DZIP1, EBI3, ECE2, ECEL1, EFHC2, EFR3B, EHMT1, EIF3J, ELFN2, ELP3, ELP4, ENPP5, ENTPD7, EP300, EPB41L2, EPHA1, EPHA2, ERCC6, ERF,
ETV3, EXOC1, EYA3, EZR, F7, FAM110A, FAM13A, FAM184B, FAM193A, FAM219A, FAM47A, FAM50A, FASTKD1, FAT1, FBXL5, FBXO21, FBXW7, FERMT2, FHAD1, FLI1, FOLR1, FOXA3, FOXD4L1, FRG2C, FSCN2,
FXR2, GABRB3, GALM, GALNT12, GALNT16, GARRE1, GATAD2B, GBF1, GJA10, GK2, GLIS3, GLRA3, GNB2, GNPAT, GOLGA6C, GOLM2, GON4L, GOT1L1, GPR161, GRHL3, GRIK1, GRIN3B, GSTA1, GTF2E2, GTF2IRD2B,
H1-7, HARS1, HAUS1, HCFC1R1, HCN2, HEATR5A, HK3, HLA-DRB1, HNF4G, HRNR, HSPA13, HSPA2, HTATSF1, HTR1B, HYDIN, ID1, IGBP1, IGSF8, IL15, IL16, IL17C, IL20RB, IL21R, ILDR1, INTS4,
INTS9, IQGAP3, IQSEC3, IQUB, IRAK3, IREB2, IRS1, ITFG1, ITGA7, ITGAM, ITGB1BP1, ITGBL1, ITPKC, ITPRIP, IZUMO4, JADE3, KAT6B, KCNC3, KCNN4, KCNQ4, KDM7A, KHDRBS2, KIAA0319, KIAA0825, KIAA1671,
KIF12, KIF15, KIF21A, KIR3DL3, KL, KLHL21, KLHL24, KLHL32, KMT2D, KNDC1, KNG1, KNTC1, KRT38, KRT6C, KRT71, KRT84, KRTAP10-9, KSR1, KTN1, KYNU, L1CAM, LATS2, LEPR, LFNG, LILRA5,
LINGO2, LINGO3, LOXHD1, LOXL3, LRBA, LRIG3, LRP2, LRRC8E, LRRK1, LTBR, LYST, LZTS3, MAGEB1, MAGEC1, MAP2K3, MAP3K3, MAP7D3, MARCHF3, MBD2, MBD5, MCAT, MCMDC2, MDC1, MED13, MED14,
MEGF10, MFAP1, MFNG, MGAT3, MIA3, MID2, MIIP, MINPP1, MKI67, MLIP, MLLT6, MMP25, MPP3, MPPED1, MROH2A, MRPL28, MRPS23, MTA3, MTMR11, MUC16, MUC17, MUC3A, MUC3B, MUC4, MUS81,
MYBBP1A, MYCBP2, MYH13, MYH15, MYH6, MYH9, NAIF1, NAPSB, NAV1, NBAS, NDUFA11, NEB, NEDD4, NEUROG3, NFATC4, NHLRC1, NHSL2, NLRC5, NME9, NPHP3, NR1H2, NR2C1, NR3C2, NRP1, NRXN3,
NUP214, OASL, OPRM1, OR11H6, OR13C2, OR1J4, OR2J1, OR4D2, OR51F2, OR56A3, OR5B2, OR5L2, OR8J3, OSCP1, PABIR3, PAH, PARD3, PARD3B, PARP2, PARVG, PCCA, PCDH15, PCDHA11, PCDHA6, PCDHB18P,
PCDHB2, PCDHGA4, PCNX2, PDE1B, PDE3A, PDGFRA, PDIA4, PDLIM5, PDXK, PDZD7, PHACTR4, PHKA1, PHLPP2, PITPNM2, PKD2L1, PKHD1, PKP4, PLCB4, PLCL1, PLD5, PLEK2, PLEKHA5, PLEKHH2, PML, PNPLA6,
POF1B, POLG, POTEF, PPAT, PPEF2, PPP1R10, PPP1R15B, PPP1R18, PPP1R1B, PPP6R1, PRMT2, PRMT8, PRPF6, PRR12, PRRC2A, PSMC2, PSMG1, PTBP1, PTBP3, PTGR2, PTK2, PTPRC, PTPRF, PTPRM, PTPRO,
PUM1, PXYLP1, PYGB, QKI, RAB31, RAB3GAP2, RAB40C, RAD18, RAD21, RAD54B, RAD9A, RAET1L, RAG2, RASA3, RASSF4, RBKS, RBL2, RBMXL3, RC3H1, RCHY1, RDM1, RFTN1, RGL3, RHBDD3, RHOBTB1,
RIMBP3, RIPOR2, RIPPLY2, RNF103, RNF207, RNF40, RNPEP, ROS1, RPA2, RPTOR, RSPH9, RTL3, RTN4, RUBCN, RXRB, RXYLT1, RYR3, SACK1E, SATB1, SCN2A, SCN3A, SCNN1D, SCO2, SERPING1, SETDB1,
SF1, SF3A2, SFI1, SFXN1, SHANK1, SHCBP1, SHKBP1, SIGLEC12, SIGLEC5, SLAMF7, SLC14A2, SLC17A1, SLC18A3, SLC25A16, SLC25A3, SLC25A35, SLC26A11, SLC27A2, SLC35F4, SLC35H1, SLC39A11, SLC39A7, SLC3A1, SLC4A3, SLC4A8,
SLC5A1, SLC5A4, SLC5A8, SLC68A1, SLC9A7, SLIT3, SMARCD1, SMC4, SMPD1, SOAT1, SOCS4, SON, SOS1, SPDYE6, SPICE1, SPTB, SPTBN2, SRBD1, SRCAP, SRRT, SSX5, STK39, STT3B, SUN5, SYNE2,
SYNJ2, TAF1B, TAS1R1, TBC1D17, TCF20, TENM2, TERB1, TET2, TFB2M, TFEB, TG, THADA, TIPE2, TLN1, TLR7, TMCC2, TMCO4, TMEM121B, TMEM132C, TMEM132D, TMEM207, TMEM214, TMEM87A, TNFRSF12A, TNFRSF14,
TNFRSF1B, TNP2, TNR, TNRC6A, TOE1, TOPBP1, TOPORS, TP53, TPBG, TRAP1, TRIM45, TRIM52, TRMT1, TSC22D4, TSPAN13, TSPAN31, TSSC4, TTC3, TTF1, TTN, TUBA3C, TULP1, UBR4, UGT2A1, UHRF2,
UNC13D, UNC79, USP13, USP40, USP9X, UTP20, VEPH1, VLDLR, VPS13C, VPS13D, VPS35, WASF3, WASHC2C, WASHC4, WDR25, WDR3, WDR38, WDR47, WDR72, WDR75, WDR76, WDR83, WDR93, WNT9B, YDJC,
ZBP1, ZBTB2, ZBTB24, ZBTB38, ZBTB4, ZC3H10, ZC4H2, ZDHHC14, ZFC3H1, ZFHX4, ZFP36L2, ZMYM3, ZNF106, ZNF140, ZNF16, ZNF280D, ZNF318, ZNF354B, ZNF358, ZNF425, ZNF433, ZNF468, ZNF488, ZNF521, ZNF586,
ZNF699, ZNF710, ZNF737, ZNF814, ZNF84, ZNF862, ZSCAN9
